Pathway: Chondrodysplasia Punctata II, X-Linked Dominant (CDPX2)
Species: Mus musculus
Database: SMPDB, Enrichment Map gene sets
Identifier: SMP0000388
Note: members projected from human orthologs

Genes (21):
- Ggps1 (geranylgeranyl diphosphate synthase 1)
- Lss (lanosterol synthase)
- Idi1 (isopentenyl-diphosphate delta isomerase)
- Tm7sf2 (transmembrane 7 superfamily member 2)
- Fdft1 (farnesyl diphosphate farnesyl transferase 1)
- Ebp (EBP cholestenol delta-isomerase)
- Lipa (lipase A, lysosomal acid type)
- Sqle (squalene epoxidase)
- Soat1 (sterol O-acyltransferase 1)
- Mvk (mevalonate kinase)
- Pmvk (phosphomevalonate kinase)
- Cyp51 (cytochrome P450, family 51)
- Nsdhl (NAD(P) dependent steroid dehydrogenase-like)
- Hsd17b7 (hydroxysteroid (17-beta) dehydrogenase 7)
- Msmo1 (methylsterol monoxygenase 1)
- Hmgcr (3-hydroxy-3-methylglutaryl-Coenzyme A reductase)
- Mvd (mevalonate (diphospho) decarboxylase)
- Fdps (farnesyl diphosphate synthetase)
- Acat2 (acetyl-Coenzyme A acetyltransferase 2)
- Sc5d (sterol-C5-desaturase)
- Dhcr24 (24-dehydrocholesterol reductase)
